Gene list: skin hemangioma
Species: Homo sapiens
Database: Harmonizome dataset DISEASES Text-mining Gene-Disease Association Evidence Scores
Set type: disease
Association: gene-disease associations from automated text-mining of biomedical literature
Measurement: association by text-mining

Genes (79):
- SLC2A1 (solute carrier family 2 member 1)
- GLA (galactosidase alpha)
- HBA1 (hemoglobin subunit alpha 1)
- HBA2 (hemoglobin subunit alpha 2)
- CD34 (CD34 molecule)
- NAGA (alpha-N-acetylgalactosaminidase)
- PROX1 (prospero homeobox 1)
- TAP1 (transporter 1, ATP binding cassette subfamily B member)
- VEGFA (vascular endothelial growth factor A)
- PROM1 (prominin 1)
- F8 (coagulation factor VIII)
- FUCA1 (alpha-L-fucosidase 1)
- FLT1 (fms related receptor tyrosine kinase 1)
- FLT4 (fms related receptor tyrosine kinase 4)
- MANBA (mannosidase beta)
- PORCN (porcupine O-acyltransferase)
- PDPN (podoplanin)
- RASA1 (RAS p21 protein activator 1)
- CDC5L (cell division cycle 5 like)
- ANTXR1 (ANTXR cell adhesion molecule 1)
- LYVE1 (lymphatic vessel endothelial hyaluronan receptor 1)
- WT1 (WT1 transcription factor)
- FUCA2 (alpha-L-fucosidase 2)
- FGF2 (fibroblast growth factor 2)
- C1GALT1C1 (C1GALT1 specific chaperone 1)
- SMARCE1 (SWI/SNF related BAF chromatin remodeling complex subunit E1)
- VWF (von Willebrand factor)
- KDR (kinase insert domain receptor)
- PLXNB1 (plexin B1)
- GLB1 (galactosidase beta 1)
- PYM1 (PYM1 exon junction complex associated factor)
- NEU3 (neuraminidase 3)
- LTBP3 (latent transforming growth factor beta binding protein 3)
- TBX2 (T-box transcription factor 2)
- CTAG2 (cancer/testis antigen 2)
- RGS5 (regulator of G protein signaling 5)
- NRP1 (neuropilin 1)
- LTBP2 (latent transforming growth factor beta binding protein 2)
- NTRK3 (neurotrophic receptor tyrosine kinase 3)
- IGF2 (insulin like growth factor 2)
- HEYL (hes related family bHLH transcription factor with YRPW motif like)
- CLDN11 (claudin 11)
- JAG1 (jagged canonical Notch ligand 1)
- PAX9 (paired box 9)
- HEY2 (hes related family bHLH transcription factor with YRPW motif 2)
- CXCL14 (C-X-C motif chemokine ligand 14)
- ADGRV1 (adhesion G protein-coupled receptor V1)
- FMOD (fibromodulin)
- HBZ (hemoglobin subunit zeta)
- HEY1 (hes related family bHLH transcription factor with YRPW motif 1)
- AGA (aspartylglucosaminidase)
- UBA52 (ubiquitin A-52 residue ribosomal protein fusion product 1)
- KISS1 (KiSS-1 metastasis suppressor)
- COL18A1 (collagen type XVIII alpha 1 chain)
- TFPI2 (tissue factor pathway inhibitor 2)
- NOTCH3 (notch receptor 3)
- AFP (alpha fetoprotein)
- FKBP1A (FKBP prolyl isomerase 1A)
- LMNB1 (lamin B1)
- NOTCH4 (notch receptor 4)
- PITX1 (paired like homeodomain 1)
- CEACAM1 (CEA cell adhesion molecule 1)
- VEGFB (vascular endothelial growth factor B)
- NOTCH1 (notch receptor 1)
- PGF (placental growth factor)
- FSHR (follicle stimulating hormone receptor)
- LAX1 (lymphocyte transmembrane adaptor 1)
- CS (citrate synthase)
- VIM (vimentin)
- SELL (selectin L)
- HSD17B1P1 (hydroxysteroid 17-beta dehydrogenase 1 pseudogene 1)
- TP63 (tumor protein p63)
- THY1 (Thy-1 cell surface antigen)
- ATF3 (activating transcription factor 3)
- CD209 (CD209 molecule)
- MIB1 (MIB E3 ubiquitin protein ligase 1)
- SDC2 (syndecan 2)
- CTSB (cathepsin B)
- DAPK1 (death associated protein kinase 1)
